Gene set: SOMATODENDRITIC COMPARTMENT
Species: Homo sapiens
Database: Enrichr library COMPARTMENTS Curated 2025
Set type: proteins located in a subcellular compartment
Resource: https://compartments.jensenlab.org/Search

Genes (460):
KCNB2, SNCB, HTR1D, EPHA4, KCNN1, LRP2, TTBK1, NRSN1, CACNA1A, DRD4, MYOT, FGF13, SLC1A1, LNX1, PTK2B, NF1, PPP3CA, TMEM266, GRID2, GIPC1, PSEN1, HTR6, PDLIM4, PRKAA1, ATXN10,
APOE, HTR1B, INPP5A, GLRA1, ADCY2, PRKCG, CNTF, GABRA3, ZNF804A, UNC5A, SPG11, DTNBP1, SNCA, ELAVL4, SHISA8, SHANK3, TMEM100, CNIH3, DRD1, SRCIN1, MAPK8, ATP7A, KNDC1, KIF1C, ABI2,
KCNN2, KCND2, HIP1R, APBA2, MYO1D, CADM2, MCRS1, RGS12, METAP2, CALB2, ZNF385A, TRPM4, ACOD1, FARP1, DSCAM, CALB1, DIP2A, PDE1B, RTN4R, RAB8A, PAFAH1B1, NRSN2, KCNB1, RIC3, GRIA2,
ELOVL5, BNIP3, GPR179, SLITRK2, GPHN, RPS6, PRKAA2, TAOK2, SLC6A1, GRIA1, ARF4, SEPTIN4, EPHA5, BRINP3, SLC4A10, RPL28, NSMF, CACNA1E, GABRB3, SLC38A1, USP50, SRR, ACTN2, SEZ6L, NTF4,
GABRB2, EPHA3, GABRE, CRHBP, SEZ6, VSTM5, APBA1, RIT2, NLGN1, STAT1, TENM2, SLC8A3, CAMK2A, KLHL14, NPFF, CNIH2, GSK3A, SMOX, GRIK3, GRIN3B, PRNP, SLC8A1, PENK, HRH2, STMN2,
KCNC4, ACAD9, DHX34, RELN, APP, NLGN4X, WFS1, USP8, SHISA9, PPP2R1A, ZC3H14, SLC12A5, SPTBN4, KCNE3, ZFYVE27, P2RX2, SIRT2, EPHA10, MLPH, HTR2B, LAMP5, ERMN, NEDD4, MTMR2, PICALM,
TMEM222, ELFN1, HPN, PPP1R9A, CACNG3, STAU1, NTRK2, BIN1, PTK7, HRH3, NCOA3, FYCO1, APOB, ZDHHC12, HSP90AB1, STX4, GHRH, CDKL5, ADORA1, CLU, BSN, NSG1, SEPTIN14, ARHGAP44, KNCN,
CHRM5, HSP90AA1, HRH4, ARFGEF2, STRN3, DAB2IP, PNOC, MAPT, MARK2, LZTS3, HTR5A, SMN1, ABI3, SLC6A4, BRINP1, EPHB1, ADGRB1, SLC6A2, KCNK2, DHX36, NDN, MARK3, DOCK10, NR1D1, GALP,
SERPINI1, PGRMC1, CRHR2, HTR1E, SCGN, GPRIN1, FRMD7, SLC4A8, FLRT1, SLC8A2, CDC42, FRMPD4, PDYN, PRKAR2B, RACK1, HTR2C, TSC22D4, EPHB3, CIB1, P2RY1, ANK3, PTPRN, OMP, CACNA1B, PPFIA2,
MMP12, VTI1A, MUL1, AKAP5, MPP2, CAPN2, KLHL1, SIPA1L1, CD22, HTR1A, FBXO31, NCDN, NRXN1, SYNDIG1, SAMD14, PRSS12, CLASP1, KCNA4, SLC12A2, C4A, FBXW11, ATCAY, SKOR1, STAU2, CREB3L4,
HCN3, TUBB3, APBA3, KIF3B, CDK5, AZIN2, CHRNA4, DGKI, DRD2, RNASE1, ATP1A3, ATP13A2, SHISA6, ABITRAM, GABRA6, GCHFR, GABRG1, ITPR3, PRG2, HTR2A, DYRK1A, IL1RAPL1, GRM5, EPHA8, CHRM2,
PIEZO2, COBL, BAG2, ATP1A2, MAGED4, SLC32A1, CYP46A1, CPEB4, HCN2, HCN1, LLGL1, SRGAP2, CNTNAP2, LZTS1, GRIA3, ANG, MAP1S, SLC5A7, ATP2B4, CCR2, PI4K2A, PPP1R9B, RBM3, CPNE6, AMIGO1,
MAP1B, CTNND2, FYN, EPHA7, CHRNA3, FMR1, FCGR2B, RAPGEF2, VTI1B, SLC24A1, GABRG2, CHRM3, SEZ6L2, ALS2, RGS8, CD2AP, GPM6A, MARK1, KCNA1, SYT12, OPHN1, EFHC1, ARHGEF7, RAB5A, TRAPPC4,
CHRM1, BRINP2, KCNN4, ABL1, NTF3, TMC7, PJVK, GABRG3, STRN4, TMEM185A, KCNA2, SHANK1, UHMK1, PTCHD1, PTK2, CPT1C, HOMER1, RTN4RL2, PDE1C, L1CAM, BDNF, MARK4, ATOH7, NGF, UBB,
SNCG, NSF, SYAP1, CTTNBP2, PTPRU, GABRA2, SMN2, GRIA4, KCNC2, MAP6, GSK3B, EPHB2, CPEB3, DNER, DAGLA, TRIM9, SOD1, TRAK2, PLK2, RHOA, ADORA3, RAB27A, DIP2B, KCND3, ANKS1B,
ADCYAP1, SHISA7, HCN4, ZWINT, EPHA6, HAP1, TANC2, LRRK2, STRN, ARHGEF15, KIF5C, TMEM108, GPER1, SLC18A2, RGS14, OPRM1, ADCY8, CRIPT, KCNC1, MED12, GABRA4, SLC1A3, DBN1, GABRA5, SACS,
CD200, NEURL1, GIGYF2, GABRA1, COMT, GRIN3A, OLFM1, KPNA1, APOD, HDAC6, SLC6A3, EPHB6, FZD4, SHTN1, TH, NSG2, KIRREL3, SHANK2, SLC6A6, DCTN1, SYNPO, HTR7, RIN3, CORIN, HOMER3,
MAPK8IP3, KCNN3, KIF1B, HMCN2, DNM3, INSR, RAB17, TGFB2, GRM7, PDE1A, ARC, JAM2, SNCAIP, CHRM4, SLC38A7, PKN1, HOMER2, ZPR1, KCNC3, CX3CR1, CDK5R1, THY1, GNA12, HTR1F, KIF1A,
MAGI2, KCND1, HTR4, SGCE, METAP1, SARM1, HCFC1, CX3CL1, TRAK1, SORBS2
